Organism: Homo sapiens
Source: miEAA, miRBase Seed family mature

microRNAs (1):
hsa-miR-8087

microRNA set: AAGACUU
